Organism: Macaca mulatta
Source: Gene Ontology annotations
Aspect: molecular function
Evidence codes: IBA biological aspect of ancestor; IEA electronic annotation

Genes annotated directly (2):
- ACAD8 (acyl-CoA dehydrogenase family member 8): enables, IEA; IBA
- ACADSB (acyl-CoA dehydrogenase short/branched chain): enables, IEA

GO term: short-chain 2-methyl fatty acyl-CoA dehydrogenase activity
Catalysis of the reaction: Catalysis of the reaction: a short-chain 2-methyl fatty acyl-CoA + H+ + oxidized [electron-transfer flavoprotein] = a short-chain (2E)-2-methyl-2-enoyl-CoA + reduced [electron-transfer flavoprotein].
Identifier: GO:0003853
Parent terms: is a short-chain fatty acyl-CoA dehydrogenase activity
